GO term: tyrosinase activity
Species: Rattus norvegicus
Database: Gene Ontology annotations
Description: Catalysis of the reaction: L-tyrosine + O2 = L-DOPAquinone + H2O. This reaction can use both monophenols (such as tyrosine) and catechols (o-diphenols) as substrates.
Identifier: GO:0004503
Synonyms: L-tyrosine monooxygenase activity; monophenol monooxygenase activity; monophenol oxygenase
Parent terms: is a oxidoreductase activity, acting on paired donors, with incorporation or reduction of molecular oxygen, another compound as one donor, and incorporation of one atom of oxygen
Aspect: molecular function
Evidence codes: IBA biological aspect of ancestor; IEA electronic annotation; ISO sequence orthology

Genes annotated directly (2):
- Tyr (tyrosinase): enables, IEA; IBA; ISO
- Tyrp1 (tyrosinase-related protein 1): enables, IBA; IEA; ISO
